Organism: Homo sapiens
Source: Harmonizome dataset CCLE Cell Line Gene CNV Profiles
Set type: cell line
Association: gene-cell line associations by copy number variation of gene across cell lines
Measurement: copy number variation by microarray

High copy number (567):
TRIM73 STAG3L1 TRIM74 CASTOR2 NSUN5P1 NCF1C RCC1L GTF2IRD2B MRC1 MIR511 CFHR3 SPDYE5 POM121C PMS2P3 LRRC4 SND1-IT1 SND1 AQP7P1 TMEM252 PRKACG PABIR1 FXN FGF7P6 PTGER4P2-CDK2AP2P2 FAM27B
MIR204 SMC5-DT HIP1 CFAP95-DT SNORA22 CCT6A2P CFAP95 PTAR1 BANCR CEMIP2 C9orf57 GDA MAMDC2-AS1 PGM5-AS1 INTS4P2 LOC441242 KLF9 SMC5 PPWD1 CENPK MAMDC2 RGS7BP ENTREP1 DEFB115 DEFB116
LOC642236 ABHD17B C9orf85 ZFAND5 ANKRD20A1 ZNF92 RASEF PDRG1 SREK1 PGM5 RFK RPSAP9 KGD4 DEFB122 DEFB123 DEFB121 TRPM3 TMC1 DEFB124 RNF180 REM1 LINC00028 SREK1IP1 DEFB119 DEFB118
LINC00602 LINC00473 RPS6KA2-IT1 TBXT MIR1913 C6orf118 TLE4 AFDN-DT PDE10A ALDH1A1 MIR548AU TRAPPC13 TRIM23 NMRK1 LOC100303749 SFT2D1 PRR18 MPC1 LOC100289495 TTLL9 HTR1A FOXB2 FAM74A4 OSTF1 LOC100132352
MIR3939 RNASET2 SHISAL2B C9orf153 CEP43 UBQLN1 DACT2 TUT7 ISCA1 PIK3R1 MCTS2 SLC30A5 IDNK HM13-AS1 LINC01558 TLE1 CENPH CCNB1 MIR548O2 HM13 DUSP15 C9orf40 CARNMT1 FOXS1 MYLK2
PSAT1 MIR3193 ID1 VPS13A-AS1 CCR6 RORB GCNT1 CCDC125 TAF9 VPS13A RAD17 GPR31 PCA3 TPX2 SGTB PRUNE2 MIR892A MIR891B MIR888 MIR892B MIR891A MIR890 DIMT1 SLITRK2 LRRC70
GNA14 CWC27 CDK7 SPATA31D5P SPATA31D4 SPATA31D1 SPATA31D3 SMOC2 ADAMTS6 COX4I2 BCL2L1 TRPM6 CTSL3P CTSL THBS2 AGTPBP1 CD180 NLN TCP10L2 KIF2A PIP5K1B LOC440173 LOC100506834 GAS1 LOC494127
LINC02872 IPO11 ERBIN MIR7-1 RMI1 QNG1 HNRNPK GKAP1 GOLM1 TTLL2 DKFZp451B082 PACRG-AS1 CAHM UNC93A FRMD3 MARVELD2 LOC392364 SPATA31E1 CTSLP8 LINC00242 C6orf120 DYNLT2 PHF10 LINC00574 ERMARD
WDR27 TCP10L3 SLC28A3 TBP PDCD2 PSMB1 IARS1 LINC00475 LOC100128076 SPTLC1 SNORA84 MIR3651 FLJ20518 NAA35 PCSK5 ANXA1 LOC154449 MIR4644 DLL1 LOC389765 CEP78 NOL8 ARRDC3-AS1 ARRDC3 QKI
PGM5P2 SPATA31C2 CDK20 OMD SLF1 POLR3G LYSMD3 MBLAC2 SMIM15 ZNG1F FOXD4L6 ERCC8 FAM120B VCX3A NLGN4X MIR4770 LOC440896 MIR4670 MIR3660 FAM81B POU5F2 CETN3 RFESD GPR150 TENT2
MIR9-2 NTRK2 CCNH MIR4280 RASA1 TMEM161B-DT MIR2277 TMEM161B NR2F1 NR2F1-AS1 LINC00221 CMYA5 COX7C SNORD138 ZBED3 SNORA47 AGGF1 CRHBP LINC01554 RHOBTB3 GLRX SPATA9 LOC100128361 ANKRD19P BICD2
IPPK PACRG LINC03122 BDP1 ENC1 ZNF366 CDR1 PART1 ERAP2 LINC00632 SOX3 CAST ERAP1 ANKRD20A4P FRMD1 HGC6.3 ARSK ELL2 ROR2 MIR9-2HG RIOK2 LIX1 ASPN MTX3 JMY
THBS4 HOMER1 ZNF484 WNK2 FGD3 F2R S100Z NCRUPAR OTP NINJ1 SUSD3 F2RL2 TBCA SCAMP1 OGN CARD19 SCARNA18 MIR3977 TMEM167A LNPEP KIF27 XRCC4 AFDN LHFPL2 MIR4803
MAP1B PTCD2 MRPS27 ZBED3-AS1 MIR4804 TNPO1 PMCHL2 MCCC2 ELOVL7 BTF3 FOXD1 PCSK1 NSA2 GFM2 FBP1 FBP2 CXorf66 MIR505 MIR2278 KIF25 SKIC3 MIR4291 MEF2C KIAA0825 LOC389906
ZSWIM6 MIR583 FAM120AOS SERINC5 FAM120A2P RPS23 WDR41 PDE8B NBPF22P ZCCHC9 ACOT12 ATG10 HAPLN1 F2RL1 VCAN TMEM171 BHMT BHMT2 MIR5003 POLK POC5 ANKRD34B FAM151B ZFYVE16 CRSP8P
LOC644936 DEPDC1B ANKRA2 UTP15 MIR3074 MIR23B MIR27B MIR24-1 GCNT4 FAM169A TMEM174 ECM2 MCTP1 FAM120A TGFBR1 SEC61B ALG2 NUTM2F VCX COL15A1 ANP32B ZNF169 BARX1 PTPDC1 RASGRF2
DMGDH AP3B1 ATP6AP1L DHFR MTRNR2L2 ADGRV1 ARSB NDUFAF2 CARTPT FANCC ATP11C MIR548I4 GALNT12 ARSL MIRLET7D MIRLET7F1 MIRLET7A1 LINC02603 HEMGN TRMO PNPLA4 TRIM14 NANS FOXE1 XPA
NCBP1 MSH3 ARHGEF28 FCHO2 ANKRD31 MIER3 SETD9 LOC100132077 EDIL3 ANKS6 STS ARSD ARSH PHF2 TSSK1B DDX4 RGMB-AS1 YTHDC2 MAST4 RPS6KA2 ARB2A SPZ1 LINC01546 MXRA5 HEXB
TJP2 TBC1D2 TSLP CORO2A IL6ST SLC71A2 ACTBL2 ARSF SSBP2 C5orf24 CAMLG PRKX DDX46 HMGCR STX17-AS1 RGMB EPB41L4A-AS2 LOC100289230 CKMT2-AS1 CHD1 CKMT2 STARD4 CATSPER3 MIR4461 TXNDC15
KCNN2 PCBD2 FAM174A REEP5 ACSL6 PITX1 AOPEP TICAM2 TMED7-TICAM2 TMED7 FEM1C IL3 CSF2 LINC01023 P4HA2 SLC25A46 IL31RA SMAD5-AS1 SEC24A SLC25A48 IL9 LOC340074 MIR1289-2 MACROH2A1 SRP19
FER MAP3K1 FSTL4 HSD17B4 GYG2 ST8SIA4 MINAR2 SLC38A9 NREP-AS1 SEMA4D ESM1 GZMA ANKRD55 GPBP1 FOXD4L5 EPB41L4A-AS1 SNORA13 MIR3936HG MIR3936 PDLIM4 SLC22A4 GABBR2 FNIP1 LOC389332 RAPGEF6
CXCL14 NEUROG1 VTRNA2-1 TGFBI LINC02900 HSPA4 CCDC112 PGGT1B DTWD2 LOC100133050 UBE2B CDKL3 ADAMTS19 DCANP1 TIFAB MIR3661 STARD4-AS1 IQGAP2 DCP2 TMEM232 IL4 FAM170A CCNI2 SEPTIN8 IL13
KIF3A NREP MIR4633 MIR4460 MAN2A1 GZMK ISOC1 LOC100289673 GPX8 MIR449C MIR449A MIR449B CDC20B S1PR3 LOC286238 MIR4289 NXNL2

Low copy number (996):
NLRP9, GSTT4, TRMT61B, PPP1CB, SPDYA, SPECC1L, AKT3, VGLL1, SGMS1, MLC1, TFDP2, ADNP2, PLB1, EIF2B4, SNX17, GTF3C2-AS1, MPV17, PPM1G, SLC30A3, ZNF513, NRBP1, FTH1P3, GCKR, IFT172, UCN,
GTF3C2, FNDC4, KRTCAP3, TRIM54, DNAJC5G, BABAM2-AS1, EMILIN1, KHK, ABHD1, PRR30, SLC5A6, CGREF1, TCF23, PREB, OST4, LOC100505716, FOSL2, SPATA31H1, CCDC121, ATRAID, GPN1, SUPT7L, SLC4A1AP, CIMIP2C, CIB4,
HADHB, SELENOI, ABCB7, HADHA, GAREM2, MRPL33, TMEM214, AGBL5, MAPRE3, RBKS, MIR4263, CENPA, KCNK3, ADGRF3, GEN1, MSGN1, CHLSN, RAD51AP2, IFNA21, RDH14, DRC1, PTRHD1, CENPO, SLC35F6, IFNB1,
SMC6, IFNW1, EXD3, WDCP, MFSD2B, ITSN2, SF3B6, TP53I3, FKBP1B, PFN4, KIF3C, RAB10, NT5C1B, NT5C1B-RDH14, SPIN1, JAK2, MTUS2, ZNF512, SGCD, OTOF, VSNL1, CYRIA, MYCNOS, MYCN, FAM228A,
UBXN2A, ADCY3, DTNB, MIR1301, OSR1, MIR4757, LINC00954, TTC32, RHOB, MATN3, CREB5, DPYSL5, DAPK1, DNAJC27, POMC, LOC493754, GDF7, FAM228B, APOB, ASXL2, TMEM248, SBDS, GTF2IRD1P1, RABGEF1, PPTC7,
LAPTM4A, BET1, GNG11, TFPI2, MIR4652, MIR653, MIR489, HEPACAM2, SGCE, PEG10, CASD1, COL1A2, FIRRE, NCOA1, GNGT1, FZD1, CYP51A1, KCNS3, DDX1, KCTD7, ASNS, MGC72080, LDAH, LOC645949, ATAD2B,
PUM2, GATAD1, PEX1, MGC16142, RBM48, SAMD9, SAMD9L, FAM133B, VPS50, LRRD1, RNASEH1, ADI1, RNASEH1-DT, TRAPPC12, LOC100506274, KLF11, CYS1, VIRMA, STAG3L4, PMS2P4, MTERF1, DPY19L2P4, PDK4, PON2, ASB4,
OXR1, EFR3B, DNMT3A, SPDYE7P, SBDSP1, MIR591, SEM1, DLX5, DLX6-AS1, DLX6, SDHAF3, SRI, STEAP4, TEX47, MIR490, MIR3125, NTSR2, MIR4262, KRIT1, CALCR, WDR35, ANKIB1, LOC400940, LINC01304, GRHL1,
SOX11, RPS7, PXDN, MYT1L-AS1, GRASLND, LINC00487, SNORA80B, ODC1, RRM2, MIR4261, MLXIPL, TBL2, BCL7B, KCNF1, PDIA6, ATP6V1C2, LINC00570, SLC66A3, FKBP6, DACH2, FZD9, TRIM50, NSUN5, AKAP9, SLC25A40,
DBF4, CLDN12, STEAP1, HGF, GNAT3, PON3, OCM2, GNAI1, TMEM225B, ZSCAN25, ZNF655, ZBED8L, ZNF394, ZKSCAN5, MIR3609, TMEM130, LRATD1, ARPC1B, PDAP1, PTCD1, BUD31, MYH16, LOC100506136, COLEC11, TAC1,
TRIB2, LOC100506474, CDK6, PON1, LINC01249, PPP1R9A, SILC1, RSAD2, CPSF3, IAH1, ITGB1BP1, KIDINS220, ID2, VPS37D, METTL27, CLDN4, CLDN3, BICDL3P, ABHD11, TMEM270, MIR4429, CIMIP5, E2F6, LOC100130880, CREB3L2,
TP53TG1, ABCB4, CROT, STEAP2, RNY4, MTPN, LUZP6, SMURF1, ATP5MF, AKR1B1, MIR3914-2, MIR3914-1, NPTX2, CYP3A5, CYP3A7, CYP3A7-CYP3A51P, KPNA7, ZNF789, CPSF4, ATP5MF-PTCD1, STAG3L3, TMEM243, GRM3, NCF1B, GTF2IRD2P1,
NSUN5P2, LOC541473, BRI3, OR11H1, CYREN, TMEM140, CALD1, BPGM, AKR1B10, AKR1B15, LIMK1, GTF2IRD1, EIF4H, LAT2, MIR590, BHLHA15, FAM180A, ARPC1A, LPIN1, ELN, CMPK2, ADAM17, STX1A, DNAJC30, MIR4284,
BUD23, FLJ33534, BAZ1B, ROCK2, GREB1, STRA8, GUSB, VKORC1L1, CKS2, MIR3153, CD36, ACP1, PTN, CFAP69, SEMA3C, MBOAT2, ABCB1, WDR91, ELAPOR2, BAIAP2L1, DMTF1, DNAJC27-AS1, TECPR1, AGBL3, PRKN,
SLC25A13, ING3, CPED1, SLC35B4, YWHAQ, RFC2, STMP1, HILPDA, RBM28, IMPDH1, PRRT4, MGC27345, RNF144A, TSPAN12, ASL, RUNDC3B, CRCP, TRIM4, GJC3, OR2AE1, TMEM18, LINC01115, SECISBP2, ALKAL2, GTPBP10,
TRRAP, C22orf46P, SNU13, LEP, POM121, UBN2, MAGI2-AS2, ZNF800, MIR592, TEF, CHADL, TOB2, PHF5A, ZC3H7B, SLC13A4, CSDC2, PMM1, POLR3H, TMEM60, PHTF2, DESI1, ACO2, XRCC6, APOBEC3C, DGKI,
AZGP1P1, AZGP1, ZKSCAN1, ZSCAN21, ZNF3, MIR5692C2, CYP3A4, CYP3A43, SH3YL1, POM121L9P, UPK3B, TPO, MIR129-1, MIR593, LOC349160, CCDC144BP, ANKRD7, RPL13AP17, CLIP2, FAM106A, L3MBTL2, RANGAP1, METTL2B, ASIC2, HPCAL1,
CHRM2, MAGI2-AS3, BABAM2, COPS6, TRAPPC14, GPC2, LAMTOR4, CASTOR3P, STAG3, MIR4658, PVRIG, GAL3ST4, CNPY4, MBLAC1, APOBEC3D, FGL2, SHC3, GUCD1, SNRPD3, SNORD83A, SNORD139, SNORD43, SNORD83B, ATF4, RPS19BP1,
SUSD2, GGT5, ZNF280A, ZNF280B, IFNA7, PMS2P9, IFNA10, ST7-OT4, ST7-AS1, ST7-OT3, WNT2, ASZ1, PROS1, CAPZA2, TYW1B, SEMA3D, SPDYE3, CTTNBP2, NOL10, SLC25A17, DNAJB7, MIR4766, ST13, XPNPEP3, LOC648691,
PRAME, SSC4D, YWHAG, DYNC1I1, SEMA3A, CNOT4, CCDC134, CCL26, TAF6, ADORA2A, POM121L10P, BCRP3, LRRC75B, GGT1, CCDC146, SRRT, UFSP1, TRIP6, SLC12A9, EPHB4, PCOLCE, MOSPD3, TFR2, ACTL6B, SPACDR,
NYAP1, PPP1R35, TSC22D4, PMS2P1, MEPCE, ZCWPW1, PILRA, PILRB, EPO, GNB2, POP7, GIGYF1, MIR33A, LOC400927, SEPTIN3, GRM7, CCSER1, TOP1P2, PIWIL3, ST7-AS2, CFTR, NOL12, GGA1, SH3BP1, LGALS2,
CDC42EP1, LGALS1, SH2B2, SMIM45, APOBEC3F, APOBEC3G, SHISA8, SREBF2, GUSBP15, CBX7, KLHL29, CENPM, DTX2P1-UPK3BP1-PMS2P11, LHFPL7, RBX1, TPST1, GGTLC2, POM121L1P, LRGUK, HSPB1, MDH2, CARD10, ZP3, MFNG, MIR4651,
RHBDD2, SNORA14A, POR, TMEM120A, LINC00298, STYXL1, CRYBB3, ADAM22, LOC100289561, GSAP, WBP2NL, MIR4285, SPDYE6, CBX6, DMC1, KDELR3, NAT16, VGF, AP1S1, SERPINE1, MIR4653, MOGAT3, ZNHIT1, FIS1, CLDN15,
PLOD3, LOC100506472, TAB1, MUC12, TRIM56, ACHE, MIEF1, RPL3, MGAT3, SAP25, FBXO24, LRCH4, PCOLCE-AS1, ENTHD1, MIR659, MIR658, ANKRD54, GALR3, H1-0, GCAT, HYAL4, HYAL6P, LMOD2, ASB15, NDUFA5,
TAS2R16, TMEM229A, SPAM1, IFT27, LL22NC01-81G9.3, CYTH4, NCF4, MPST, CSF2RB, TST, CIMIP4, PDXP, APOBEC3H, CAV2, CAV1, RAC2, SSTR3, IL2RB, FOXRED2, CCL24, SEMA3E, KCND2, LOC100128531, APTR, MIR1281,
SGSM1, UPB1, MUC17, FEZF1-AS1, FEZF1, NUP205, AP4M1, FAM110C, DDX17, NPTXR, DNAL4, SUN2, CBY1, FAM227A, LOC100130899, TOMM22, JOSD1, EIF3L, MAFF, CSNK1E, TMEM184B, AGFG2, EIF3D, CACNA1I, MYL10,
C22orf23, POLR2F, ARMC10, CCDC157, RNF215, SEC14L2, KIAA1656, MTFP1, MICALL1, WASL, IQUB, TES, CAD, LOC154872, NBAS, SDC1, RSBN1L, CDK14, RFPL1S, RFPL1, MIR31HG, FDPSP2, SF3A1, OSM, CASTOR1,
TNFRSF13C, TBC1D10A, LIF, SNORD125, MIR3653, AP1B1, SLC16A8, RNF133, RNF148, PTPN12, SLC13A1, MEI1, BAIAP2L2, UQCR10, ASCC2, SMDT1, NAGA, PHETA2, GALNT17, GRAP2, ADSL, MIR4534, SOX10, HBP1, PRKAR2B,
DUS4L, MORC2-AS1, MTMR3, RPL19P12, NAPEPLD, CYP2D7, CYP2D6, LAMB1, MORC2, SLC35E4, PDGFB, SEC14L4, SDC4P, PES1, SEC14L6, SEC14L3, TCN2, MIR3200, DLD, CBLL1, SLC26A4-AS1, OGFRP1, TCF20, PVALB, SELENOM,
INPP5J, MIR3909, TOM1, KCTD17, ISX, CALN1, CTNNA2, C1QTNF6, TMPRSS6, SMA4, GTF2H2B, SERF1A, SERF1B, LRRC17, MCHR1, NIPSNAP1, LINC00299, LPAR1, ORAI2, DTX2, ZMAT5, NEFH, RHBDD3, PICK1, MDFIC,
TUG1, SMN2, SMN1, MIR25, MIR93, MIR106B, MRTFA, HORMAD2, CABP7, LINC02903, SACK1F, THAP5, DNAJB9, GTPBP1, NDUFA6, PMPCB, PIK3CG, SLC26A5, PSMC2, CRYBB2, BCAP29, DUSP18, GAL3ST1, OSBP2, PTPRZ1,
HMGXB4, CCDC71L, SRRD, HPS4, ASPHD2, TFIP11, SMTN, PLA2G3, RASD2, MCM5, APOL6, DNAJC2, POT1, MN1, CACNG2, GPR37, IFNA16, USP32P2, KIAA1671, PRKRIP1, LOC100630923, THOC5, PNPLA8, SMIM30, GPR85,
TMEM168, MIR3928, RNF185, LSMEM1, LHFPL3-AS2, LINC01004, GAS2L1, RASL10A, AASS, TGIF2LY, EMID1, EWSR1, MYT1L, DRG1, KCNJ4, MIR3666, PIK3IP1, GPR22, LIMK2, SYNGR1, NDUFA6-DT, LHFPL3-AS1, PATZ1, SLC26A4, CRYBA4,
CRYBB1, MIR548J, EIF3IP1, TRIOBP, TXN2, ELFN2, KMT2E-AS1, RINT1, EFCAB10, FBXL13, LINC00869, YWHAH-AS1, YWHAH, IFRD1, RNU12, MCM7, ATP5MGL, CYB5R3, CADPS2, ST7, A4GALT, MIR3199-2, MIR3199-1, PITPNB, COG5,
XBP1, CDHR3, CCDC117, SLC26A3, C22orf31, TTC28-AS1, HMOX1, LSM8, MB, APOL5, KMT2E, AP1B1P1, RFPL2, RFPL3S, RFPL3, RTCB, CACNA2D1, ZNRF3-AS1, LINC01194, MIR4764, LAMB4, ORC5, POLDIP3, LGALS9C, DPY19L2P2,
FBXW4P1, CABIN1, SYPL1, TAF1B, ATXN7L1, SLC5A4, LOC339666, IGLL3P, ZNF70, CHCHD10, VPREB3, MMP11, C22orf15, DEPDC5, LARGE-AS1, HSCB, DRICH1, ADAM5, TIMP3, SLC2A11, MIF, MIF-AS1, PPP1R3A, ARFGAP3, EP300,
CLDN5, PISD, LINC00895, IFNA17, FOXP2, ADAM3A, CES5AP1, ZDHHC8BP, GRK3, GP1BB, SEPT5-GP1BB, SEPTIN5, NAMPT, FBXO7, RGL4, C22orf42, MIAT, PPM1F, TOP3B, SERPIND1, ZNF277, UFD1, CUX1, LRRC74BNL, P2RX6,
CHEK2, PEX26, TUBA8, DERL3, TPST2, SRPK2, POM121L4P, RSPH14, GNAZ, TBX1, SEZ6L, ADORA2A-AS1, SLC7A4, P2RX6P, MIR3654, GUSBP11, IGLL1, SNAP29, SFI1, RBFOX2, C22orf39, MRPL40, YPEL1, PRR14L, CRKL,
SAMTOR, APOL2, MC3R, TNRC6B, DGCR6L, MIR1286, MIR301B, MIR130B, RTN4R, TMEM191A, ESS2, TSSK2, MIR5090, POLR2J, LRWD1, MIR4467, ALKBH4, MIR4761, LRRC74B, KLHL22, BPIFC, BMS1P20, ASAP2, PARVG, TSPO,
PACSIN2, AIFM3, ZNRF3, PCLO, ANKRD62P1-PARP4P3, THAP7-AS1, TFEC, SERHL, IFNA14, MIR650, ZNF74, MIMS2, FAM209B, FAM209A, RTF2, GCNT7, CASS4, AURKA, CSTF1, MIR5692A1, KREMEN1

Gene set: NCIH2228
disease: adenocarcinoma; non-small cell lung cancer (Cell Line Ontology, CLO_0008067)
